# Abnormal Respiratory Mucosa Goblet Cell Morphology MP:0002281

Organism: Mus musculus
Source: Enrichr library MGI Mammalian Phenotype Level 4 2024
Set type: genes associated with a phenotype
Resource: http://www.informatics.jax.org/

Genes (10):
- Cxcr2 (C-X-C motif chemokine receptor 2)
- Cd163 (CD163 antigen)
- Hoxa5 (homeobox A5)
- Clca1 (chloride channel accessory 1)
- C3ar1 (complement component 3a receptor 1)
- Foxa2 (forkhead box A2)
- Cish (cytokine inducible SH2-containing protein)
- Tacr1 (tachykinin receptor 1)
- LINC00261
- Foxp3 (forkhead box P3)
